# APC

Organism: Homo sapiens
Source: Harmonizome dataset NURSA Protein-Protein Interactions
Set type: interacting protein
Association: protein-protein associations by co-occurrence of proteins in complexes recovered using IP-MS
Measurement: protein complex by immuno-precipitation followed by mass spectrometry

adenomatous polyposis coli. This gene encodes a tumor suppressor protein that acts as an antagonist of the Wnt signaling pathway. It is also involved in other processes including cell migration and adhesion, transcriptional activation, and apoptosis. Defects in this gene cause familial adenomatous polyposis (FAP), an autosomal dominant pre-malignant disease that usually progresses to malignancy. Disease-associated mutations tend to be clustered in a small region designated the mutation cluster region (MCR) and result in a truncated protein product. [provided by RefSeq, Jul 2008] (NCBI Entrez Gene Database, 324)

Genes (1):
CTNNA1

Link: http://www.ncbi.nlm.nih.gov/gene/324
